Organism: Homo sapiens
Source: Enrichr library Rummagene signatures
Set type: gene sets mined from supplementary tables of open-access papers
Resource: https://rummagene.com/

Labelled up (36):
- ACE (angiotensin I converting enzyme)
- ACVR2A (activin A receptor type 2A)
- ANXA4 (annexin A4)
- B9D2 (B9 domain containing 2)
- BMP3 (bone morphogenetic protein 3)
- BMP7 (bone morphogenetic protein 7)
- CHTOP (chromatin target of PRMT1)
- DHRS9 (dehydrogenase/reductase 9)
- ELF3 (E74 like ETS transcription factor 3)
- ENG (endoglin)
- FOXJ1 (forkhead box J1)
- GDF15 (growth differentiation factor 15)
- GSTK1 (glutathione S-transferase kappa 1)
- HFE (homeostatic iron regulator)
- LAMA5 (laminin subunit alpha 5)
- LZTS2 (leucine zipper tumor suppressor 2)
- MAPK3 (mitogen-activated protein kinase 3)
- NAA10 (N-alpha-acetyltransferase 10, NatA catalytic subunit)
- NFAT5 (nuclear factor of activated T cells 5)
- OSR1 (odd-skipped related transcription factor 1)
- PAX2 (paired box 2)
- PLD1 (phospholipase D1)
- PLXNB2 (plexin B2)
- PTCH1 (patched 1)
- RGMA (repulsive guidance molecule BMP co-receptor a)
- SCARB2 (scavenger receptor class B member 2)
- SMAD6 (SMAD family member 6)
- SMAD7 (SMAD family member 7)
- SMG9 (SMG9 nonsense mediated mRNA decay factor)
- SPECC1L (sperm antigen with calponin homology and coiled-coil domains 1 like)
- TGFB3 (transforming growth factor beta 3)
- TP63 (tumor protein p63)
- UBE2D3 (ubiquitin conjugating enzyme E2 D3)
- VDAC1 (voltage dependent anion channel 1)
- VEGFA (vascular endothelial growth factor A)
- ZFYVE16 (zinc finger FYVE-type containing 16)

Set: PMC9251069-Table 3.XLSX-up M Vs V-Unnamed 47
Study: PMC9251069
